BMX (Homo sapiens): relations recorded in curated interaction databases

BMX interacts with ABCE1 (IntAct/BioGRID) [PMID 31980649]; ANXA1 (IntAct/BioGRID) [PMID 32707033]; AP3B1 (IntAct/BioGRID) [PMID 31980649]; AP3D1 (IntAct/BioGRID) [PMID 31980649]; AP3M1 (IntAct/BioGRID) [PMID 31980649]; AP3S1 (IntAct/BioGRID) [PMID 31980649]; APP (BioGRID) [PMID 21832049]; ARIH2 (IntAct/BioGRID) [PMID 28514442, 33961781]; BCAR1 (BioGRID) [PMID 22974441]; BIRC2 (IntAct/BioGRID) [PMID 32296183]; BTK (HPRD) [PMID 12573241]; BYSL (IntAct/BioGRID) [PMID 31980649]; C11orf58 (IntAct/BioGRID) [PMID 31980649]; CASP3 (BioGRID/HPRD) [PMID 11278797]; CAV1 (BioGRID/HPRD) [PMID 11751885]; CC2D1B (IntAct/BioGRID) [PMID 28514442, 33961781]; CCT2 (IntAct/BioGRID) [PMID 31980649]; CCT3 (IntAct/BioGRID) [PMID 31980649]; CCT4 (IntAct/BioGRID) [PMID 31980649]; CCT5 (IntAct/BioGRID) [PMID 31980649]; CCT6A (IntAct/BioGRID) [PMID 31980649]; CCT7 (IntAct/BioGRID) [PMID 31980649]; CCT8 (IntAct/BioGRID) [PMID 31980649]; CDC37 (IntAct/BioGRID) [PMID 31980649]; CDC73 (IntAct/BioGRID) [PMID 31980649].
BMX interacts with CHD1 (IntAct/BioGRID) [PMID 31980649]; CLNK (IntAct/BioGRID) [PMID 25814554]; COPS8 (IntAct/BioGRID) [PMID 28514442, 33961781]; CRK (IntAct) [PMID 17474147]; CTR9 (IntAct/BioGRID) [PMID 31980649]; DDX47 (IntAct/BioGRID) [PMID 31980649]; EGFR (IntAct/BioGRID) [PMID 16273093]; EIF3L (IntAct/BioGRID) [PMID 32707033]; ELP1 (BioGRID) [PMID 18303054]; ERBB2 (IntAct/BioGRID) [PMID 16273093]; ERC1 (IntAct/BioGRID) [PMID 32707033]; FBXO25 (BioGRID) [PMID 23940030]; GRWD1 (IntAct/BioGRID) [PMID 31980649]; GYS1 (IntAct/BioGRID) [PMID 31980649]; HSP90AA1 (IntAct/BioGRID) [PMID 22939624, 31980649]; HSP90AB1 (IntAct/BioGRID) [PMID 22939624, 31980649]; HSP90AB3P (IntAct/BioGRID) [PMID 31980649]; HSPA1A (BioGRID) [PMID 31980649]; HSPA1B (BioGRID) [PMID 31980649]; HSPA5 (IntAct/BioGRID) [PMID 31980649]; HSPA7 (BioGRID) [PMID 31980649]; HSPA8 (IntAct/BioGRID) [PMID 31980649]; HSPH1 (IntAct/BioGRID) [PMID 31980649]; IFNA1 (IntAct) [PMID 31585087]; IFNA13 (IntAct) [PMID 31585087].
BMX interacts with IQGAP1 (IntAct/BioGRID) [PMID 31980649]; ITK (HPRD) [PMID 12573241]; KDR (HPRD) [PMID 14532277]; KIZ (IntAct/BioGRID) [PMID 28514442, 33961781]; LCK (IntAct/BioGRID) [PMID 31980649]; LEO1 (IntAct/BioGRID) [PMID 31980649]; LZTS2 (BioGRID) [PMID 33961781]; MAT2A (IntAct/BioGRID) [PMID 32707033]; NOPCHAP1 (IntAct/BioGRID) [PMID 21988832]; OBSL1 (BioGRID) [PMID 31343991]; PAF1 (IntAct/BioGRID) [PMID 31980649]; PAK1 (BioGRID/HPRD) [PMID 11382770]; PDCD2L (IntAct/BioGRID) [PMID 28514442, 32707033, 33961781]; PIM1 (IntAct) [PMID 16186805]; PKM (IntAct) [PMID 24606918]; PPM1G (IntAct/BioGRID) [PMID 31980649]; PPP2R1A (IntAct/BioGRID) [PMID 31980649]; PPP2R2A (IntAct/BioGRID) [PMID 31980649]; PPP6C (IntAct/BioGRID) [PMID 31980649]; PRDM1 (IntAct/BioGRID) [PMID 28514442, 33961781]; PRPS2 (IntAct/BioGRID) [PMID 31980649]; PTK2 (BioGRID/HPRD) [PMID 11331870]; PTPN21 (IntAct/BioGRID/HPRD) [PMID 11013262, 32296183]; PTPRD (IntAct/BioGRID) [PMID 22305495]; RAP1A (BioGRID/HPRD) [PMID 15207703].
BMX interacts with RUFY1 (BIND/BioGRID/HPRD) [PMID 11877430]; RUFY2 (BIND/BioGRID/HPRD) [PMID 11877430]; S100A7 (IntAct/BioGRID) [PMID 32707033]; SERPINB3 (IntAct/BioGRID) [PMID 32707033]; SERPINB4 (IntAct/BioGRID) [PMID 32707033]; SFN (IntAct) [PMID 36931259]; SKIC8 (IntAct/BioGRID) [PMID 31980649]; SRC (BioGRID/HPRD) [PMID 10688651]; STAT1 (HPRD) [PMID 9373245]; STAT3 (IntAct/BioGRID/HPRD) [PMID 10688651, 21516116, 25416956, 25814554, 31515488, 32296183]; STAT5A (HPRD) [PMID 9373245]; TCP1 (IntAct/BioGRID) [PMID 31980649]; TEC (HPRD) [PMID 12573241]; TNFRSF1B (HPRD) [PMID 12370298]; TP53 (IntAct) [PMID 16186805]; TRIM26 (IntAct/BioGRID) [PMID 31980649]; USP24 (IntAct/BioGRID) [PMID 28514442, 32707033, 33961781]; WDR45B (IntAct/BioGRID) [PMID 28514442, 33961781]; YWHAE (IntAct) [PMID 36931259].